Organism: Rattus norvegicus
Source: miEAA, GO Annotations indirect mature

microRNAs (5):
rno-miR-133a-5p, rno-miR-181a-5p, rno-miR-27a-3p, rno-miR-27a-5p, rno-miR-350

microRNA set: regulation of circadian rhythm (GO:0042752)
